Organism: Homo sapiens
Source: GeneSigDB
Tissue: Thyroid
Study organism: Human
Platform: affy_U133A
Source paper: PMID 15277230, Table31

Genes (10):
FOXG1 ENC1 SORBS1 NTM CDSN PPP1R1A ST8SIA5 GREM2 NRXN3 ADAM23

Signature: Thyroid_Morrison04_11genes
Table 3. Eleven Transcripts Represented in Predictor Model with Highest Degree of Accuracy and Least Number of Genes Used in Model
